Stage II neutrophil, Bone marrow
Mus musculus, CellMarker 2.0

Cell Ontology: CL:0000775
Papers: Single-cell characterization of haematopoietic progenitors and their trajectories in homeostasis and perturbed haematopoiesis. Nature cell biology 2018 (PMID 29915358)
Tissue: Bone marrow
Condition: normal

Marker genes (119):
- Rtp4 (receptor transporter protein 4): single-cell sequencing (PMID 29915358)
- Srgn (serglycin): single-cell sequencing (PMID 29915358)
- Ifit1 (interferon-induced protein with tetratricopeptide repeats 1): single-cell sequencing (PMID 29915358)
- Mat2a (methionine adenosyltransferase 2A): single-cell sequencing (PMID 29915358)
- BC031781: single-cell sequencing (PMID 29915358)
- Fxyd5 (FXYD domain-containing ion transport regulator 5): single-cell sequencing (PMID 29915358)
- Junb (jun B proto-oncogene, AP-1 transcription factor subunit): single-cell sequencing (PMID 29915358)
- Ifi27l2a (interferon, alpha-inducible protein 27 like 2A): single-cell sequencing (PMID 29915358)
- Tgm3 (transglutaminase 3, E polypeptide): single-cell sequencing (PMID 29915358)
- Hip1 (huntingtin interacting protein 1): single-cell sequencing (PMID 29915358)
- Malat1 (metastasis associated lung adenocarcinoma transcript 1 (non-coding RNA)): single-cell sequencing (PMID 29915358)
- Usp32 (ubiquitin specific peptidase 32): single-cell sequencing (PMID 29915358)
- Banf1 (BAF nuclear assembly factor 1): single-cell sequencing (PMID 29915358)
- Scnn1a (sodium channel, nonvoltage-gated 1 alpha): single-cell sequencing (PMID 29915358)
- Cd300lb (CD300 molecule like family member B): single-cell sequencing (PMID 29915358)
- Steap4 (STEAP family member 4): single-cell sequencing (PMID 29915358)
- Ifitm1 (interferon induced transmembrane protein 1): single-cell sequencing (PMID 29915358)
- Tspan13 (tetraspanin 13): single-cell sequencing (PMID 29915358)
- Ldoc1 (regulator of NFKB signaling): reported as Mar7; single-cell sequencing (PMID 29915358)
- Zfp292 (zinc finger protein 292): single-cell sequencing (PMID 29915358)
- Slfn5 (schlafen 5): single-cell sequencing (PMID 29915358)
- Picalm (phosphatidylinositol binding clathrin assembly protein): single-cell sequencing (PMID 29915358)
- Trim30b (tripartite motif-containing 30B): single-cell sequencing (PMID 29915358)
- Rgs2 (regulator of G-protein signaling 2): single-cell sequencing (PMID 29915358)
- Ifi204 (interferon activated gene 204): single-cell sequencing (PMID 29915358)
- Ccl6 (C-C motif chemokine ligand 6): single-cell sequencing (PMID 29915358)
- AK080063: single-cell sequencing (PMID 29915358)
- Ttc7 (tetratricopeptide repeat domain 7): single-cell sequencing (PMID 29915358)
- Cd101 (CD101 antigen): single-cell sequencing (PMID 29915358)
- Snx1 (sorting nexin 1): single-cell sequencing (PMID 29915358)
- Rara (retinoic acid receptor, alpha): single-cell sequencing (PMID 29915358)
- Pttg1 (pituitary tumor-transforming gene 1): single-cell sequencing (PMID 29915358)
- Sirpb1c (signal-regulatory protein beta 1C): single-cell sequencing (PMID 29915358)
- Cd300a (CD300A molecule): single-cell sequencing (PMID 29915358)
- Wfdc17 (WAP four-disulfide core domain 17): reported as Gm11428; single-cell sequencing (PMID 29915358)
- Selenof (selenoprotein F): single-cell sequencing (PMID 29915358)
- Pla2g7 (phospholipase A2, group VII (platelet-activating factor acetylhydrolase, plasma)): single-cell sequencing (PMID 29915358)
- Ninj1 (ninjurin 1): single-cell sequencing (PMID 29915358)
- C130050O18Rik (RIKEN cDNA C130050O18 gene): single-cell sequencing (PMID 29915358)
- Slc2a6 (solute carrier family 2 (facilitated glucose transporter), member 6): single-cell sequencing (PMID 29915358)
- Oasl1 (2'-5' oligoadenylate synthetase-like 1): single-cell sequencing (PMID 29915358)
- Trim30a (tripartite motif-containing 30A): single-cell sequencing (PMID 29915358)
- Clec4d (C-type lectin domain family 4, member d): single-cell sequencing (PMID 29915358)
- LOC100302688: single-cell sequencing (PMID 29915358)
- Irf7 (interferon regulatory factor 7): single-cell sequencing (PMID 29915358)
- Gm5150 (predicted gene 5150): single-cell sequencing (PMID 29915358)
- Slc25a33 (solute carrier family 25, member 33): single-cell sequencing (PMID 29915358)
- Stk17b (serine/threonine kinase 17b (apoptosis-inducing)): single-cell sequencing (PMID 29915358)
- Clec7a (C-type lectin domain family 7, member a): single-cell sequencing (PMID 29915358)
- Rfwd3 (ring finger and WD repeat domain 3): single-cell sequencing (PMID 29915358)
- Ndrg1 (N-myc downstream regulated gene 1): single-cell sequencing (PMID 29915358)
- Csta2 (cystatin A family member 2): reported as 2010005H15Rik; single-cell sequencing (PMID 29915358)
- Ecd (ecdysoneless cell cycle regulator): single-cell sequencing (PMID 29915358)
- Pnpla3 (patatin-like phospholipase domain containing 3): single-cell sequencing (PMID 29915358)
- Uap1l1 (UDP-N-acetylglucosamine pyrophosphorylase 1 like 1): single-cell sequencing (PMID 29915358)
- Tbc1d15 (TBC1 domain family, member 15): single-cell sequencing (PMID 29915358)
- Oasl2 (2'-5' oligoadenylate synthetase-like 2): single-cell sequencing (PMID 29915358)
- Klc4 (kinesin light chain 4): single-cell sequencing (PMID 29915358)
- Jaml (junction adhesion molecule like): reported as Amica1; single-cell sequencing (PMID 29915358)
- Fbxo31 (F-box protein 31): single-cell sequencing (PMID 29915358)
- Il1b (interleukin 1 beta): single-cell sequencing (PMID 29915358)
- Smarca2 (SWI/SNF related BAF chromatin remodeling complex subunit ATPase 2): single-cell sequencing (PMID 29915358)
- Wbp11 (WW domain binding protein 11): single-cell sequencing (PMID 29915358)
- H2bc4 (H2B clustered histone 4): reported as Hist1h2bc; single-cell sequencing (PMID 29915358)
- Txnip (thioredoxin interacting protein): single-cell sequencing (PMID 29915358)
- Sirpb1a (signal-regulatory protein beta 1A): single-cell sequencing (PMID 29915358)
- Ldb1 (LIM domain binding 1): single-cell sequencing (PMID 29915358)
- Dleu2 (deleted in lymphocytic leukemia, 2): single-cell sequencing (PMID 29915358)
- Resf1 (retroelement silencing factor 1): reported as 2810474O19Rik; single-cell sequencing (PMID 29915358)
- Nlrp12 (NLR family, pyrin domain containing 12): single-cell sequencing (PMID 29915358)
- Ifit3b (interferon-induced protein with tetratricopeptide repeats 3B): reported as I830012O16Rik; single-cell sequencing (PMID 29915358)
- Rnf149 (ring finger protein 149): single-cell sequencing (PMID 29915358)
- Ddx60 (DExD/H box helicase 60): single-cell sequencing (PMID 29915358)
- Isg15 (ISG15 ubiquitin-like modifier): single-cell sequencing (PMID 29915358)
- Sirpb1b (signal-regulatory protein beta 1B): single-cell sequencing (PMID 29915358)
- Tmem38a (transmembrane protein 38A): single-cell sequencing (PMID 29915358)
- H3c14 (H3 clustered histone 14): reported as Hist2h3c1; single-cell sequencing (PMID 29915358)
- Fgl2 (fibrinogen-like protein 2): single-cell sequencing (PMID 29915358)
- Mpeg1 (macrophage expressed gene 1): single-cell sequencing (PMID 29915358)
- Rchy1 (ring finger and CHY zinc finger domain containing 1): single-cell sequencing (PMID 29915358)
- Elp1 (elongator complex protein 1): reported as Ikbkap; single-cell sequencing (PMID 29915358)
- Dusp1 (dual specificity phosphatase 1): single-cell sequencing (PMID 29915358)
- Pprc1 (peroxisome proliferative activated receptor, gamma, coactivator-related 1): single-cell sequencing (PMID 29915358)
- Sar1b (secretion associated Ras related GTPase 1B): single-cell sequencing (PMID 29915358)
- Creg1 (cellular repressor of E1A-stimulated genes 1): single-cell sequencing (PMID 29915358)
- Marcks (myristoylated alanine rich protein kinase C substrate): single-cell sequencing (PMID 29915358)
- Smox (spermine oxidase): single-cell sequencing (PMID 29915358)
- Il1rn (interleukin 1 receptor antagonist): single-cell sequencing (PMID 29915358)
- Arrdc3 (arrestin domain containing 3): single-cell sequencing (PMID 29915358)
- Stfa1 (stefin A1): single-cell sequencing (PMID 29915358)
- AK036535: single-cell sequencing (PMID 29915358)
- H2-Q10 (histocompatibility 2, Q region locus 10): single-cell sequencing (PMID 29915358)
- Sfxn5 (sideroflexin 5): single-cell sequencing (PMID 29915358)
- Arg2 (arginase type II): single-cell sequencing (PMID 29915358)
- Dck (deoxycytidine kinase): single-cell sequencing (PMID 29915358)
- Csf3r (colony stimulating factor 3 receptor): single-cell sequencing (PMID 29915358)
- Btg1 (BTG anti-proliferation factor 1): single-cell sequencing (PMID 29915358)
- Ifit3 (interferon-induced protein with tetratricopeptide repeats 3): single-cell sequencing (PMID 29915358)
- Nup37 (nucleoporin 37): single-cell sequencing (PMID 29915358)
- Scyl2 (SCY1-like 2 (S. cerevisiae)): single-cell sequencing (PMID 29915358)
- St3gal6 (ST3 beta-galactoside alpha-2,3-sialyltransferase 6): single-cell sequencing (PMID 29915358)
- Il36a (interleukin 36A): reported as Il1f9; single-cell sequencing (PMID 29915358)
- Cd300ld (CD300 molecule like family member d): single-cell sequencing (PMID 29915358)
- Selplg (selectin, platelet (p-selectin) ligand): single-cell sequencing (PMID 29915358)
- Tpd52 (tumor protein D52): single-cell sequencing (PMID 29915358)
- Copa (coatomer protein complex subunit alpha): single-cell sequencing (PMID 29915358)
- Rsad2 (radical S-adenosyl methionine domain containing 2): single-cell sequencing (PMID 29915358)
- Stfa2l1 (stefin A2 like 1): single-cell sequencing (PMID 29915358)
- Msrb1 (methionine sulfoxide reductase B1): reported as Sepx1; single-cell sequencing (PMID 29915358)
- Fndc3b (fibronectin type III domain containing 3B): single-cell sequencing (PMID 29915358)
- Vnn3 (vanin 3): single-cell sequencing (PMID 29915358)
- Zfp36l2 (zinc finger protein 36, C3H type-like 2): single-cell sequencing (PMID 29915358)
- AK019082: single-cell sequencing (PMID 29915358)
- Ier5 (immediate early response 5): single-cell sequencing (PMID 29915358)
- Ccdc126 (coiled-coil domain containing 126): single-cell sequencing (PMID 29915358)
- Trim30d (tripartite motif-containing 30D): single-cell sequencing (PMID 29915358)
- Tgfbi (transforming growth factor, beta induced): single-cell sequencing (PMID 29915358)
- Cstdc4 (cystatin domain containing 4): reported as Gm5483; single-cell sequencing (PMID 29915358)
- Stk40 (serine/threonine kinase 40): single-cell sequencing (PMID 29915358)
